Iris Coloboma MP:0010714
Mus musculus, Enrichr library MGI Mammalian Phenotype Level 4 2024

Set type: genes associated with a phenotype
Resource: http://www.informatics.jax.org/

Genes (9):
- Cited2 (Cbp/p300-interacting transactivator, with Glu/Asp-rich carboxy-terminal domain, 2)
- Smoc1 (SPARC related modular calcium binding 1)
- Ltbp3 (latent transforming growth factor beta binding protein 3)
- Hs2st1 (heparan sulfate 2-O-sulfotransferase 1)
- Glce (glucuronyl C5-epimerase)
- Ndst1 (N-deacetylase/N-sulfotransferase (heparan glucosaminyl) 1)
- Myo10 (myosin X)
- Slc13a4 (solute carrier family 13 (sodium/sulfate symporters), member 4)
- Jag1 (jagged 1)
